# intramolecular phosphotransferase activity

Organism: Aspergillus nidulans FGSC A4
Source: Gene Ontology annotations
Aspect: molecular function
Evidence codes: IEA electronic annotation

Catalysis of the transfer of a phosphate group from one position to another within a single molecule.

Genes annotated directly (3):
- ANIA_04591 (phosphoribomutase PRM15): enables, IEA
- pgmB: enables, IEA
- agm1 (phosphoacetylglucosamine mutase PCM1): enables, IEA

Further genes annotated to more specific terms (2):
sec53, ANIA_03059

Identifier: GO:0016868
Synonyms: intramolecular transferase activity, phosphotransferases; phosphomutase activity; phosphotransferase activity, with regeneration of donors, apparently catalyzing intramolecular transfers
Parent terms: is a intramolecular transferase activity
Child terms with annotated genes: phosphoacetylglucosamine mutase activity (1); phosphoglucomutase activity (1); phosphomannomutase activity (1); phosphoglycerate mutase activity (1); phosphopentomutase activity (1)
